Van Goethem syndrome
Homo sapiens, Enrichr library Rare Diseases AutoRIF ARCHS4 Predictions

Set type: genes associated with a disease
Resource: https://amp.pharm.mssm.edu/geneshot/

Genes (200):
ADA2, ISY1-RAB43, CUBN, RAB35, CTDSP1, CLASRP, SIGLEC9, SQOR, RBP2, CD163, CTSZ, DGAT1, TBC1D2B, SIGLEC1, RELB, PLCB2, TCIRG1, SLC7A6, GNRH2, IFI30, GNAI2, CYTH1, DPEP1, CPO, PRAP1,
LRCH4, EPOP, CORO1B, EPS8L3, MYO9B, CTSB, MAN1B1, CYBA, EML3, ZC3H12A, SH3BP1, APH1A, TYMP, PPM1M, LILRB4, CHMP4B, ENGASE, TMBIM1, ARHGAP45, C1QA, IL10RA, TMC6, MAPKAPK2, SBNO2, VASP,
EHD1, TNFRSF14, MT1B, NCKAP1L, RPS6KA1, ABCD1, SIRPA, PRKCD, ANXA11, RHOG, PLA2G12B, SELENOP, NPL, NINJ1, SLC5A9, RAB7B, TNFRSF1A, MLLT6, ARAP1, SLC51B, PLB1, IL13RA1, LGMN, RNASE1, CLCN7,
AGKP1, KLF13, TOM1, MGAT1, APOA2, PILRA, TMIGD1, GNS, FUCA1, OR52K3P, OGFR, GRINA, TEP1, GRN, FTL, METRNL, HLA-A, TYROBP, LILRB2, PLEKHO2, RAB5C, AMPD3, TMEM127, P2RX2, TDP2,
SEPTIN9, ARHGEF11, SMLR1, TPCN1, SUN2, TGFB1, TGOLN2, FABP6, SLC15A3, PIK3R5, ACSL5, AMDHD2, AP5Z1, EMILIN2, SECTM1, TMEM253, MMP9, FABP2, CREG1, OSCAR, ICAM1, ARHGEF18, RAPGEF1, ADCY7, CCR5,
KCNQ1, APOA4, ARHGEF1, IFNGR2, MTTP, TNIP1, GAK, NUCB1, VSIG4, DNM2, ELF4, NFKB2, C1QC, HSD17B11, GAA, ACP5, ANPEP, CTSD, SCAMP2, SLC26A6, FOLR2, MAN2B1, SLC36A1, C11orf86, HCK,
ERICH4, PPP6R1, LAMP1, AOC1, DENND4B, ADGRG7, BCL3, MEP1B, SPI1, GRK2, LGALS9, FMNL1, FCGRT, EHBP1L1, CMKLR1, SLC7A7, PSAP, WDR81, TMEM82, FBRS, CSK, MS4A18, SULT1A2, APOC3, UNC93B1,
TYK2, STAT6, CSF1R, MAP3K11, LAPTM5, ARRB2, CD68, CD14, PEPD, MPEG1, ARHGAP4, MEP1A, SDF4, TNFRSF1B, CTSA, KHNYN, DPP7, STXBP2, ANAPC2, EFHD2, TMEM259, VIPR1, DHX38, MOGS, STAB1
